GOBP_VITAMIN_METABOLIC_PROCESS
Homo sapiens, MSigDB 2026.2.Hs, GO biological process

vitamin metabolic process

Exact source: GO:0006766

Members (40):
AKR1C3 ALPL BCO1 CBR3 CYP24A1 CYP26A1 CYP26B1 CYP26C1 CYP27A1 CYP27B1 CYP2R1 CYP2W1 CYP3A4 CYP4F11 CYP4F12 CYP4F2 CYP4F3 CYP4F8 FGF23 GFI1 IFNG MTHFS NFKB1 PDXK PDXP
PLPBP PNPO PRMT3 PSAT1 RDH10 RFK SLC19A2 SLC19A3 SLC25A19 SNAI1 SNAI2 THTPA TNF TPK1 UBIAD1
